protein localization to plasma membrane (GO:0072659)
Caenorhabditis elegans, WormEnrichr library GO Biological Process 2018

Set type: genes annotated to a Gene Ontology biological process

Genes (11):
nsf-1, phaf-1, pigw-1, rab-10, rab-3, rab-8, T03F1.12, tsp-12, ttc-7, Y47G6A.18, Y54E10BR.2
